# Peripheral vitreoretinal degeneration

Organism: Homo sapiens
Source: Human Phenotype Ontology gene annotations

A type of vitreoretinal degeneration with manifestations that are concentrated at the periphery of the retina.

Genes with this phenotype in their diseases (1):
- P3H2 (prolyl 3-hydroxylase 2): myopia, high, with cataract and vitreoretinal degeneration (OMIM:614292, 9/13)

Identifier: HP:0200071
Parent terms: is a Vitreoretinopathy
